sterol biosynthetic process (GO:0016126)
Caenorhabditis elegans, WormEnrichr library GO Biological Process GeneRIF Predicted zscore

Set type: genes predicted for the term from their co-expression with genes already linked to it

Genes (200):
mml-1, Y57G11C.18, egl-10, hir-1, T28B11.1, ZK470.2, kqt-2, unc-49, drh-2, unc-53, spsb-1, fbxl-1, cls-2, zfh-2, daf-2, plc-1, daf-5, unc-103, vhp-1, mig-38, Y17G7B.21, nhr-88, pezo-1, mca-3, Y70G10A.3,
abt-2, pek-1, unc-14, bris-1, Y79H2A.3, olrn-1, tent-5, pld-1, rbc-2, B0546.3, pde-2, dip-2, hecd-1, CC8.2, mak-1, wdfy-3, pod-2, hif-1, pad-1, Y71G10AR.4, Y34D9A.8, toe-4, egl-8, F59E12.6, sma-9,
K02A6.3, tra-1, T27F6.8, xbx-5, Y57A10A.37, kin-1, nurf-1, pkg-2, ZC239.6, fnip-2, Y92H12A.5, akap-1, unk-1, rpi-2, lin-14, tbc-14, ptp-1, zfp-1, hgap-2, unc-116, lfe-2, egl-44, ipla-2, unc-2, daf-4,
tat-2, emb-8, rgs-4, efk-1, let-765, phkb-1, nkb-1, egl-19, prk-1, tos-1, mth-2, kpc-1, vab-10, F28C1.3, ets-4, mnk-1, T05C3.2, T04C9.1, eat-6, trpp-8, lpr-2, par-1, klp-4, pde-4, ace-2,
egl-4, mgl-2, Y57E12AL.3, ndnf-1, unc-26, nrx-1, R06C1.6, tpa-1, mef-2, nhr-5, mth-1, phkg-1, D1054.5, rbc-1, unc-11, rpm-1, tub-2, crim-1, frm-7, ptp-3, F32B5.6, tps-2, acy-3, Y43F8C.3, cebp-1,
epg-5, ret-1, unc-13, npr-14, pde-6, F31F7.1, nhr-45, ckr-2, nra-1, C34B4.2, exc-5, tmem-107, F46G10.2, skn-1, plx-1, C34F6.10, dlk-1, Y50D7A.8, dapk-1, unc-23, C44H9.5, F09E5.12, tax-6, lin-59, rig-6,
rabx-5, acr-5, ilcr-1, nte-1, unc-16, nhr-105, Y105C5A.15, inx-10, tbc-17, T13H5.1, T05C12.8, pitr-1, phlp-2, sea-2, ncr-1, unc-73, unc-68, ZK131.11, kcc-2, F55H12.3, gon-1, nxf-1, F26F12.3, grsp-1, mpz-1,
sma-10, hda-4, let-756, frm-1, aakg-1, arl-13, ztf-17, zoo-1, gfrl-1, lpin-1, C36E8.4, lst-6, gon-2, F25B4.3, jac-1, arrd-28, C33E10.4, klf-1, cdh-1, camt-1, ztf-7, dkf-2, C45G7.13, nhl-2, mdl-1
